Organism: Homo sapiens
Source: Rat Genome Database disease ontology annotations
Further genes annotated only to more specific terms: 2750
Evidence codes: ISS sequence or structural similarity

Genes annotated directly (1):
- BMP4 (bone morphogenetic protein 4): ISS from MouseDO

Disease: physical disorder
A disease that has material basis in a genetic abnormality, error with embryonic development, infection or compromised intrauterine environment.
Identifier: DOID:0080015
Synonyms: congenital disorder
Parent terms: is a disease
Child terms with annotated genes: congenital hypothyroidism (65); congenital stationary night blindness (26); visceral heterotaxy (56); congenital adrenal insufficiency (1); congenital muscular dystrophy (53); orofacial cleft (283); congenital generalized lipodystrophy (9); severe congenital neutropenia (21); primary congenital glaucoma (8); congenital bile acid synthesis defect (6); congenital intrinsic factor deficiency (1); congenital adrenal hyperplasia (17); spondyloepiphyseal dysplasia with congenital joint dislocations (2); renal-hepatic-pancreatic dysplasia (4); congenital ptosis (9); omphalocele (3); agnathia-otocephaly complex (3); congenital stromal corneal dystrophy (1); lethal congenital contracture syndrome (12); congenital chylothorax (3); congenital hereditary endothelial dystrophy of cornea (1); autosomal recessive congenital ichthyosis (35); congenital central hypoventilation syndrome (8); T-cell immunodeficiency, congenital alopecia, and nail dystrophy (1); congenital diarrhea (16); neurocardiorenal malformation syndrome (1); immune dysregulation, neurodevelopmental defects, and colitis (1); neural tube defect (175); Compton-North congenital myopathy (1); congenital myopathy 4A (8); congenital fibrosis of the extraocular muscles (13); bladder exstrophy-epispadias-cloacal exstrophy complex (28); cleft palate-lateral synechia syndrome (1); multiple congenital anomalies-hypotonia-seizures syndrome (4); nonsyndromic congenital nail disorder (20); caudal regression syndrome (5); autosomal dominant congenital deafness with onychodystrophy (1); laryngomalacia (69); arthrogryposis multiplex congenita (122); lethal congenital glycogen storage disease of heart (1); congenital amegakaryocytic thrombocytopenia (2); developmental and epileptic encephalopathy 117 (1); congenital hypotrichosis with juvenile macular dystrophy (1); congenital mirror movement disorder (4); palmoplantar keratoderma and congenital alopecia 1 (1); congenital leptin deficiency (2); epidermolysis bullosa with congenital localized absence of skin and deformity of nails (1); large congenital melanocytic nevus (6); congenital contractural arachnodactyly (3); congenital sucrase-isomaltase deficiency (1); congenital lactase deficiency (1); cryptophthalmia (17); congenital bilateral absence of vas deferens (2); MLS syndrome (3); severe congenital encephalopathy due to MECP2 mutation (1); congenital megabladder (1); blepharophimosis (26); Klippel-Feil syndrome (8); imperforate anus (51); hypospadias (84)
